# chromosome segregation

Organism: Mus musculus
Source: miEAA, miRPathDB GO Biological process mature

microRNAs (2):
- mmu-miR-450a-5p
- mmu-miR-1932
